GO term: regulation of cellular response to stress
Species: Arabidopsis thaliana
Database: Gene Ontology annotations
Description: Any process that modulates the frequency, rate or extent of a cellular response to stress. Cellular response to stress is a change in state or activity of a cell (in terms of movement, secretion, enzyme production, gene expression, etc.) as a result of a stimulus indicating the organism is under stress. The stress is usually, but not necessarily, exogenous (e.g. temperature, humidity, ionizing radiation).
Identifier: GO:0080135
Parent terms: is a regulation of cellular process; is a regulation of response to stress
Regulates: regulates cellular response to stress
Child terms with annotated genes: regulation of DNA repair (30); regulation of plant-type hypersensitive response (28); priming of cellular response to stress (13); regulation of cellular response to osmotic stress (4); regulation of cellular response to phosphate starvation (4); regulation of cellular response to heat (13); regulation of cellular response to hypoxia (3); regulation of cellular response to oxidative stress (3); regulation of response to endoplasmic reticulum stress (10); regulation of DNA damage checkpoint (1); regulation of SREBP signaling pathway (1)
Aspect: biological process
Evidence codes: IMP mutant phenotype

Genes annotated directly (2):
- AT5G11250 (Disease resistance protein (TIR-NBS-LRR class)): acts upstream of or within, IMP PMID:26398806
- AT5G65300 (uncharacterized protein): involved in, IMP PMID:33281837

Further genes annotated to more specific terms (108):
- ACD2 (accelerated cell death 2 (ACD2))
- ADH1 (alcohol dehydrogenase 1)
- AT1G08390 (recQ-mediated instability-like protein)
- AT1G47370 (Toll-Interleukin-Resistance (TIR) domain family protein)
- AT1G56300 (Chaperone DnaJ-domain superfamily protein)
- AT1G60995 (S3 self-incompatibility locus-linked pollen protein)
- AT1G64253 (DEK carboxy-terminal domain protein)
- AT1G64300 (Protein kinase family protein)
- AT1G64460 (phosphatidylinositol 4-kinase gamma-like protein)
- AT1G66870 (Carbohydrate-binding X8 domain superfamily protein)
- AT1G67950 (RNA-binding (RRM/RBD/RNP motifs) family protein)
- AT1G72840 (Disease resistance protein (TIR-NBS-LRR class))
- AT1G72860 (Disease resistance protein (TIR-NBS-LRR class) family)
- AT1G72890 (Disease resistance protein (TIR-NBS class))
- AT1G72940 (Toll-Interleukin-Resistance (TIR) domain-containing protein)
- AT1G76960 (uncharacterized protein)
- AT1G79950 (RAD3-like DNA-binding helicase protein)
- AT2G19540 (Transducin family protein / WD-40 repeat family protein)
- AT2G20495 (Serine/Threonine-kinase)
- AT2G45630 (D-isomer specific 2-hydroxyacid dehydrogenase family protein)
- AT3G10040 (sequence-specific DNA binding transcription factor)
- AT3G13226 (regulatory protein RecX family protein)
- AT3G48710 (DEK domain-containing chromatin associated protein)
- AT3G54130 (Josephin family protein)
- AT3G59390 (glycosyltransferase family protein)
- AT4G05540 (P-loop containing nucleoside triphosphate hydrolases superfamily protein)
- AT4G17420 (Tryptophan RNA-binding attenuator protein-like protein)
- AT4G17720 (RNA-binding (RRM/RBD/RNP motifs) family protein)
- AT4G20310 (Peptidase M50 family protein)
- AT4G22305 (alpha/beta-Hydrolases superfamily protein)
- AT4G24970 (Histidine kinase-, DNA gyrase B-, and HSP90-like ATPase family protein)
- AT4G26630 (DEK domain-containing chromatin associated protein)
- AT4G32960 (BRISC/BRCA1-A complex protein)
- AT4G32970 (BRISC/BRCA1-A complex protein)
- AT4G36270 (ATP binding protein)
- AT5G01960 (RING/U-box superfamily protein)
- AT5G10010 (myosin-H heavy protein)
- AT5G13130 (Histidine kinase-, DNA gyrase B-, and HSP90-like ATPase family protein)
- AT5G18200 (putative galactose-1-phosphate uridyltransferase)
- AT5G18340 (ARM repeat superfamily protein)
- AT5G47420 (Tryptophan RNA-binding attenuator protein-like protein)
- AT5G50780 (Histidine kinase-, DNA gyrase B-, and HSP90-like ATPase family protein)
- AT5G55660 (DEK domain-containing chromatin associated protein)
- AT5G63550 (DEK domain-containing chromatin associated protein)
- AT5G64190 (neuronal PAS domain protein)
- AT5G64910 (Serine/Threonine-kinase)
- AT5G65000 (Nucleotide-sugar transporter family protein)
- AT5G66080 (Protein phosphatase 2C family protein)
- ATR (Ataxia telangiectasia-mutated and RAD3-like protein)
- ATRAD17 (RADIATION SENSITIVE 17)
- BPA1 (binding partner of acd11 1)
- BRM (transcription regulatory protein SNF2)
- CAX3 (cation exchanger 3)
- CCR4 (CRINKLY4 related 4)
- CHR11 (chromatin-remodeling protein 11)
- CHR17 (chromatin remodeling factor17)
- CPSF30 (cleavage and polyadenylation specificity factor 30)
- CRH1 (Histidine kinase-, DNA gyrase B-, and HSP90-like ATPase family protein)
- CRK4 (cysteine-rich RLK (RECEPTOR-like protein kinase) 4)
- CRT1 (compromized recognition of TCV 1)
- DJ1A (Class I glutamine amidotransferase-like superfamily protein)
- DMS11 (Histidine kinase-, DNA gyrase B-, and HSP90-like ATPase family protein)
- DRS1 (DROUGHT SENSITIVE 1)
- EFS (histone-lysine N-methyltransferase)
- EMB1135 (RING/FYVE/PHD zinc finger superfamily protein)
- EMB2757 (Transducin/WD40 repeat-like superfamily protein)
- ERF53 (Integrase-type DNA-binding superfamily protein)
- EYA (eyes absent-like protein)
- FDM1 (XH/XS domain-containing protein)
- FDM2 (XH/XS domain-containing protein)
- FZL (FZO-like protein)
- GILP (GSH-induced LITAF domain protein)
- GRL (transcription activator)
- HEB2 (condensin-2 complex subunit H2-like protein)
- HSF4 (heat shock factor 4)
- IDN2 (XH/XS domain-containing protein)
- INO80 (DNA helicase INO80-like protein)
- KEA1 (K+ efflux antiporter 1)
- KEA2 (K+ efflux antiporter 2)
- KEA3 (K+ efflux antiporter 3)
- LOL1 (lsd one like 1)
- MKP2 (MAPK phosphatase 2)
- MPK3 (mitogen-activated protein kinase 3)
- MPK6 (MAP kinase 6)
- MYB68 (myb domain protein 68)
- NAC062 (NAC domain containing protein 62)
- NAC13 (NAC domain protein 13)
- PARG2 (poly(ADP-ribose) glycohydrolase 2)
- PBA1 (N-terminal nucleophile aminohydrolases (Ntn hydrolases) superfamily protein)
- PBS3 (Auxin-responsive GH3 family protein)
- PR1 (pathogenesis-related protein 1)
- PUB49 (plant U-box 49)
- RAD9 (cell cycle checkpoint control protein family)
- RAS1 (RESPONSE TO ABA AND SALT 1)
- RIN13 (RPM1 interacting protein 13)
- RIN2 (RPM1 interacting protein 2)
- RIN3 (RPM1 interacting protein 3)
- RIN4 (RPM1 interacting protein 4)
- RLP23 (receptor like protein 23)
- RLP41 (receptor like protein 41)
- SOBER1 (carboxylesterase)
- SPX1 (SPX domain-containing protein 1)
- SPX3 (SPX domain protein 3)
- STOP1 (C2H2 and C2HC zinc fingers superfamily protein)
- TEJ (Poly (ADP-ribose) glycohydrolase (PARG))
- UBP6 (ubiquitin-specific protease 6)
- UBP7 (ubiquitin carboxyl-terminal hydrolase)
- XLG2 (extra-large GTP-binding protein 2)
